Compound: PD139651
Species: Homo sapiens
Database: Probes & Drugs

Targets (8):
- ALDH1A1 (aldehyde dehydrogenase 1 family member A1): biochemical pActivity 6.8
- CTSK (cathepsin K): covalent
- FTL (ferritin light chain): biochemical pActivity 4.45
- GAA (alpha glucosidase): biochemical pActivity 4.55
- HTT (huntingtin): biochemical pActivity 5.0
- KMT2A (lysine methyltransferase 2A): biochemical pActivity 4.15
- LMNA (lamin A/C): biochemical pActivity 4.45
- RORC (RAR related orphan receptor C): biochemical pActivity 5.57
